Organism: Homo sapiens
Source: Rat Genome Database disease ontology annotations
Evidence codes: EXP inferred from experiment

Genes annotated directly (3):
- GRIN2A (glutamate ionotropic receptor NMDA type subunit 2A): EXP from CTD PMID:23933820
- MFSD2A (MFSD2 lysolipid transporter A, lysophospholipid): EXP from CTD PMID:26005865
- TTPA (alpha tocopherol transfer protein): EXP from CTD PMID:10896705

Further genes annotated to more specific terms (176):
FAM13A, RAB11A, MT-ND4, TANC2, ZNF142, WARS1, SLC17A5, SURF1, IRF2BPL, GNAL, SCN8A, DMXL2, POLR3A, FLVCR1, CAPN1, PRICKLE2, CDH18, KCNC3, NPC1, ANKRD11, CPLANE1, BDP1, RERE, EIF2AK1, ECHS1,
KCNC1, YWHAZ, KMT2D, FA2H, PMPCA, POLG, NSD2, CPT2, STUB1, MADD, POLR3B, ARMC3, SNAPC4, PAK1, C19orf12, MED12, SYNJ1, SACS, SYNCRIP, SRPX2, SKOR2, HGSNAT, METTL23, CHCHD10, ELOVL4,
FBN2, MTO1, TAFAZZIN, MT-TK, GNAO1, GJB2, CLN5, ROCK1, AP4E1, SYNE1, POLR2A, PPP2R5C, LAMA2, TANGO2, TWNK, CDK5RAP2, FMR1, F5, PRSS12, EFL1, FITM2, ADCY5, MYH7, ADGRV1, TMTC4,
CSNK2A1, ACTB, THAP1, CNTNAP2, MYO7A, RRM2B, SMC1A, PMM2, ELOVL5, ABCA4, UPB1, LZTR1, NEB, ATP1A3, TARDBP, HTRA1, ACTL6A, TNRC6B, SPOP, KMT2A, ATM, COQ8A, ARFGEF1, NUDT2, SHANK3,
TTN, POU3F3, PHIP, FUS, CHD2, UNC13A, GATM, ALDH7A1, KCNB1, MRE11, NEXMIF, ADAMTSL2, RAI1, PMPCB, EHMT1, EIF2AK2, KMT2B, CNOT1, SATB1, MYORG, WASHC5, GNAI1, SETX, ABCD4, TCF3,
ERCC4, ATP13A2, MAPK8IP3, SET, OPHN1, UBE3C, SETD1A, LRP5, DMD, HARS1, SPG11, SMPD4, SPG7, ITPR1, PRX, SPAST, ITSN2, FAM111B, MAGEL2, BCORL1, GNB1, AARS2, CTNNB1, PDE8B, NRXN1,
SBDS, RYR1, TBC1D24, MBD5, TTC19, TUBB4A, SCN2A, ATP7B, SEL1L, FOXP2, ALDH18A1, SPTBN1, RTN4IP1, RAB3A, NUS1, ABCA2, MEF2C, CACNA1G, ALS2, RNASEH1, NTNG2, IL12RB2, BICD2, PNPLA6, EBF3,
CACNA1A

Disease: speech disorder
A communication disorder that involves difficulty with the act of speech production.
Identifier: DOID:92
Synonyms: aprosodia; Aprosodic Speech; cluttering; dysglossia; dyslalia; rhinolalia
Parent terms: is a communication disorder
Child terms with annotated genes: AGAT deficiency (1); neurodevelopmental disorder with microcephaly, absent speech, and hypotonia (1); neurodevelopmental disorder with hypotonia, stereotypic hand movements, and impaired language (2); neurodevelopmental disorder with speech impairment and dysmorphic facies (1); Popov-Chang syndrome (1); progressive ataxia absent speech neurodevelopmental disorder with poor growth and dysmorphic facies (1); Vissers-Bodmer syndrome (1); speech-language disorder-1 (3); articulation disorder (122); echolalia (20); mutism (16); Neurodevelopmental Disorder with Impaired Speech and Hyperkinetic Movements (1); DEVELOPMENTAL DELAY, IMPAIRED SPEECH, AND BEHAVIORAL ABNORMALITIES (2); Okur-Chung Neurodevelopmental Syndrome (1); Focal epilepsy with speech disorder and with or without impaired intellectual development (4); NEURODEVELOPMENTAL DISORDER WITH HYPOTONIA, IMPAIRED SPEECH, AND BEHAVIORAL ABNORMALITIES (1); neurodevelopmental disorder with microcephaly and speech delay, with or without brain abnormalities (1); GLOBAL DEVELOPMENTAL DELAY WITH SPEECH AND BEHAVIORAL ABNORMALITIES (2); NEURODEVELOPMENTAL DISORDER WITH DYSMORPHIC FACIES, IMPAIRED SPEECH, AND HYPOTONIA (1); NEURODEVELOPMENTAL DISORDER WITH BEHAVIORAL ABNORMALITIES, ABSENT SPEECH, AND HYPOTONIA (3); NEURODEVELOPMENTAL DISORDER WITH ABSENT SPEECH AND MOVEMENT AND BEHAVIORAL ABNORMALITIES (1); ROLANDIC EPILEPSY, INTELLECTUAL DISABILITY, AND SPEECH DYSPRAXIA, X-LINKED (1); DEVELOPMENTAL DELAY, IMPAIRED SPEECH, AND BEHAVIORAL ABNORMALITIES, WITH OR WITHOUT SEIZURES (3)
